Gene set: PMC3984536 F3
Species: Homo sapiens
Database: Enrichr library PFOCR Pathways 2023
Study: PMC3984536
Set type: genes read from a pathway figure of a published paper
Resource: https://pfocr.wikipathways.org/

Genes (12):
- APOB (apolipoprotein B)
- APOE (apolipoprotein E)
- CD81 (CD81 molecule)
- CLDN1 (claudin 1)
- DGAT1 (diacylglycerol O-acyltransferase 1)
- EGF (epidermal growth factor)
- EGFR (epidermal growth factor receptor)
- EPHA2 (EPH receptor A2)
- LDLR (low density lipoprotein receptor)
- NPC1L1 (NPC1 like intracellular cholesterol transporter 1)
- OCLN (occludin)
- TG (thyroglobulin)
